Organism: Schizosaccharomyces pombe
Source: PomBase single-locus phenotype annotations

Genes whose perturbation gives this phenotype (5):
- alp13 (Clr6 histone deacetylase complex, chromodomain subunit Alp13/Eaf3): alp13delta (deletion, reporter gene assay) PMID:17450151
- clr6 (class 1 histone deacetylase Clr6): clr6-1 (amino_acid_mutation, Not assayed or wild type, reporter gene assay) PMID:17450151; clr6-1 (amino_acid_mutation, Not assayed or wild type, reporter gene assay) PMID:9755190
- cph1 (Clr6 histone deacetylase-associated PHD protein-1 Cph1): cph1delta (deletion, reporter gene assay) PMID:17450151
- hat1 (histone acetyltransferase Hat1): hat1delta (deletion, cell growth assay) PMID:22771823
- rnh1 (ribonuclease H Rnh1): rnh1+ (wild_type, Overexpression, reporter gene assay) PMID:42231506

Phenotype: increased chromatin silencing at centromere central core
A cellular process phenotype observed in the vegetative growth phase of the life cycle in which the occurrence of negative regulation of transcription at the central core of the centromeric regions is increased.
Identifier: FYPO:0005315
Synonyms: increased chromatin silencing at centromere central core during vegetative growth
Parent terms: is a abnormal chromatin silencing at centromere central core
